ZNF44 (zinc finger protein 44)
Homo sapiens, ChEA3 tissue library, adipose

Content: genes co-expressed with the factor in samples of this tissue

Co-expressed genes (300):
ZNF766, RYR3, PAAF1, TPM3P9, TAB3, ZNF419, ZNF844, ZCCHC8, ZNF280D, CHRNA7, SFXN2, LINC02210, MACROD2, TESPA1, DUOX1, RGPD8, ZNF566, SFMBT2, LRRC37A16P, ZNF792, RAB11FIP1P1, BMPR1A, ZNF253, RABGAP1L, ZNF382,
SENP7, SPATA6, MCM8, CBL, SETDB2, SIRT5, UBR2, CHST6, ADCY10P1, ZNF431, NPIPB4, HERC2P4, ZNF471, A2ML1, WHAMMP3, ZNF385D, TRIM52, MTMR3, CAPS2, MDM4, DGKH, ZNF345, RP11-402K9.1, ANKEF1, GCOM1,
EPB41L4A, SYNJ2BP, ZSCAN30, ZC3H6, SCAND2P, ZNF675, ZNF765, CYP4F11, ZNF519, ODF2L, CCDC152, CREB5, MCOLN3, THEM4, FAM47E, KDM3A, GALR1, SPEF2, LMLN, RNF115, CATSPER2, ZNF493, PTGDR, RASSF9, ZFP30,
ZNF273, WDR20, CEP89, CFLAR, RP11-73B2.6, GS1-114I9.3, MRTFB, FAM241A, EEF1AKMT3, ZBTB37, USP16, ZNF347, CHMP1B2P, NCBP3, ZNF529, SEPTIN7P2, FRMD3, FGF13, TNRC18P1, EFHC1, ABCC9, DMAC2L, TTC39A, FRY, WDPCP,
ZNF611, ZFP14, BAZ2B, GABPB2, PIGL, MPV17L, DYNAP, CCDC30, DNAL1, EBF1, CASP10, RBM28, DRC8, ZNF430, B4GALNT2, ANKRD36B, SLFN12L, CTD-2311M21.2, SHISA7, GOLGB1, HFM1, L3MBTL1, AKR1B15, RP11-452N17.1, THSD7A,
RCOR3, GOLGA8R, KCNV1, KCNB1, INO80D, CREB1, ZNF549, NME7, TRMT10B, KMT5B, CCDC125, ZNF318, SNRK, DPPA4, BMS1P1, NKTR, ZNF875, LRIG2, AK9, BX004987.1, DMC1, RP11-1023L17.1, ZNF141, ZNF470, TMC7,
ZNF208, SMAD2, CH507-9B2.9, HEY2, TMEM17, HERC2P9, MAPKAPK5, ALPK1, TTBK2, AC006014.8, WIPF2, ZNF791, CSPG4P12, PPDPFL, NHSL2, SCAI, UBN2, CYB5R4, LRRC37A3, REL, FGD4, ANKRD20A19P, ZNF814, LA16C-306E5.2, ZNF19,
CYB5R5, ZNF264, RP11-176H8.3, RLIMP2, TRIML2, USF3, CTC-338M12.13, NOL8, HYCC2, RBM25, BOD1L1, RP1-159M24.1, TEX9, CFAP69, EFHC2, DPF1, RPL14P3, EPC1, RPL37P23, SOX5, NFAT5, RP11-244J10.1, ZNF7, RP11-386M24.4, CLCN6,
SACK1F, ZNF670-ZNF695, ANKRD20A3P, ADCY2, ANKRD12, NSD3, OGA, HYKK, FBXL20, DPY19L1P2, TAF1, AGO3, ZFP2, BP-2189O9.2, RUBCN, KIAA2012, TMCC3, USP8, OLA1P3, THADA, KLRD1, DIAPH2, CECR7, ZNF736, INTU,
GABPB1, CEACAM3, ZNF385C, HELB, LRCH3, RPAIN, DGKE, HTRA4, DDX18, NEURL1, RP11-124L9.2, TTC34, RP11-551L14.4, N4BP2L2, EEIG2, TIPIN, ANKRD36BP2, GTF2IP12, NBPF9, STARD9, PIPSL, POLR1HASP, RP5-1063M23.3, PCM1, ZNF585B,
OPRD1, ITSN2, ZNF429, GLB1L3, GADL1, HSD17B2, HECTD2, ZNF71, UNC80, RP11-475C16.1, U2SURP, FOXN3, ZNF708, MLLT10, POU2F1, ATF7IP2, TSHZ2, GNRHR2, FPGT-TNNI3K, KANSL1L, ZNF561, CEP112, ZNF891, MRPS17P1, RBM5,
PRICKLE2, ABO, EYS, MAGI2, ATAD3C, TAF8, ZNF587, CEP126, FIGN, ATXN3, SECISBP2, KLHL3, FAM184A, EPM2A, NUDT3, KLHL6, ZNF780A, ZNF665, ZNF789, POTEC, KAT6B, CFAP70, ASTE1, TCEANC2, MICU3
